Transcription factor: ZFHX3 (zinc finger homeobox 3)
Species: Homo sapiens
Database: ChEA3 tissue library, colon
Content: genes co-expressed with the factor in samples of this tissue

Co-expressed genes (300):
STUM, TRPS1, REPS2, ANKRD30BL, FEZF2, NECTIN4-AS1, AL691477.1, AC093826.1, NLRP6, RP11-1081K18.1, RP11-746M1.8, SLC34A3, SKOR2, AL132640.1, AC073657.1, AC090154.1, CTB-159G17.3, WIPF2, CH17-132F21.4, AC131263.1, AC004824.1, AC004824.2, AC090498.1, AC007347.1, HMGB3,
EPPK1, AC005086.2, AC008914.1, PKNOX2, HS3ST4, RP11-402L5.2, AL645728.1, HLA-V, TNXB, RPL7P1, RP11-797H7.6, AC107081.1, RP1-107N3.1, CTC-459F4.7, MYH9, PLEC, RP11-642E20.5, AP001052.1, AC004022.7, CTC-394G3.2, RP11-358N4.3, AL596220.1, TNRC18, FAM90A3, ZC3H4,
AC114760.1, RP11-856M7.8, RP11-107E21.1, AC009977.1, OAZ2, KRTAP21-4P, CT476828.20, PGAM1P4, XIAP, RP11-432M8.12, DNM1P30, BRK1P2, LA16C-2F2.5, FLNB, MYCLP2, RP11-432M8.7, AC006445.1, IGHVII-51-2, RP11-183E24.1, RP11-284H12.1, ARL2BPP5, RP11-395B20.2, RP11-545G3.2, KRT7, USP17L18,
RP11-2A1.1, AC005086.3, RPL39P29, RP13-539F13.2, RP11-208C17.4, CTB-55P19.1, KIF2B, RP11-613E4.5, FAM90A18, FAM90A19, OR7A1P, SBK2, PLCB3, RP11-26C10.1, HSPA8P17, RP11-118M12.1, RP11-456J20.2, RP11-528A4.3, RP6-29D12.3, GFRA4, UVSSA, NKAIN1P1, FTLP16, RP11-408I18.9, RP11-536C10.14,
RP11-539G18.1, TRIM60P15, CTD-2012B7.1, IGHV3-57, AC007312.3, RP11-241J12.1, MGAT3, AC073464.6, FOXO3, RP11-8L8.1, MAF, RP11-272M24.2, CYP2D6, RP11-335E8.1, AC073072.1, PTMAP5, LMTK1, DUX4L16, SP8, INPP4B, AC005086.1, AC008759.1, MTCO2P3, AC010975.2, NDUFA3P2,
SPRED1, ACE, GOLGA3, KRT13, FANCD2OS, RP11-767L7.2, H4C1, PSMD1, NECTIN4, MRPL35P1, ELOA3P, NRSN1, TULP4, MTRNR2L2, GAGE12B, SEMA3B, TRAJ31, RP11-401G5.1, GRAMD4P6, RP11-485B17.12, RP11-321E2.11, DEFB110, RP11-413N13.1, ADGRL3, MYH14,
CTD-2335L22.6, REXO1L6P, DCAF13P2, SPATA31A5, MTND5P41, IGHVIII-13-1, CCND2, PPEF2, MACC1, CLUHP6, CTA-221G9.10, LRP1, GNA11, MRPL57P8, FOXF2, RP11-131O15.2, AC011225.1, RREB1, RPL12P3, PGPEP1, TMSB4XP6, SRIP1, SCP2D1, AP001342.1, RPSAP50,
RP11-1292F20.1, RP11-10A7.1, DNAAF11P1, ANKRD9, DIS3L2P1, KIAA1671, SHROOM3, AHR, MPRIP, RP11-12A20.12, MYO18A, RP11-11N6.1, RPF2P2, RP11-136H13.2, WI2-2373I1.1, LY75, MEIS2, CCL25, PLEKHM1P1, PGAP1, RP11-762J3.1, AC018696.1, REN, RP11-241F15.9, TBX3,
RP1-223H12.5, RP11-1152B5.1, S100A14, PADI1, TRAJ13, RP11-548B3.3, NKX1-1, RP1-85D24.3, CTB-159G17.4, RP11-1053O12.1, TKFC, LRP5, OR51T1, BRD9P2, GALC, RP11-17E4.1, PDXK, OR8B8, HSFY5P, SLC52A1, SNRPCP5, AC018696.4, CH17-333M13.2, RP11-483M24.2, IRS2,
AHNAK, RNF128, HNRNPA1P10, SOWAHA, PSKH2, RP11-52M17.1, IGHVII-30-1, RP11-384L8.2, TSPYL1, VSIG10, ROCK2, GPR78, ADAM23, AC073476.1, RP11-232D9.2, SACK1F, RPL12P46, AC007881.4, MOCS1P1, RP11-498M14.2, RP11-231C14.8, PURA, FAM90A12, SETP12, AC009963.4,
GATA5, INSR, OR52Z1, MEGF8, RP3-481A17.1, TTC19, RP11-265D19.7, DUX4L9, NBL1, PCK2, NEK4P2, RP11-126O22.4, RP11-476I15.5, RP11-177A2.5, PLXNB2, GTF2IP2, IRF2BP2, DPEP1, PPARA, RP11-403D15.1, DUX4L19, TEP1, SNRPCP13, CREB3L3, NRIP1,
YBX1P4, VCPIP1, RP11-419C19.1, RP11-89C3.2, TMEM170A, PLCG2, RP11-635O16.1, DUX4L18, ITGB4, LCOR, RP11-272G22.1, VN1R70P, CTD-3187F8.12, SLC34A2, RP11-267M23.5, SLC38A9, HERC2, TM9SF3, CDC42BPG, RP11-448N3.1, AC004754.3, CLUHP5, KBTBD11, PATJ, OR2T27
